Organism: Homo sapiens
Source: Enrichr library Rummagene signatures
Set type: gene sets mined from supplementary tables of open-access papers
Resource: https://rummagene.com/

Labelled up (611):
PDGFA FAM162A UGT2B11 GALNT11 PAG1 CBLC HPGD RDH11 GLIPR2 ADRB2 ANKRD37 TUT7 FGL1 L3MBTL3 GGTLC3 NUPR1 TNFRSF10D POU5F1B NEDD4L TSPAN33 ETHE1 UGT2B4 SEMA4A PCDHB5 SAT2
ALDH6A1 TUBA3D DPP4 VASN TMCC3 DHRS3 THBS1 ERGIC1 SLC10A7 FNBP1 MPV17L COL9A3 CNTN3 DAB2 GADD45B ALDOC ENOX1 MLEC SIM2 ZNF217 ATP2C2 HNMT CCND1 TCEA3 SMO
CYB5R2 TMEM141 FOLH1 EPHX2 CPNE4 CD81 TCAF1 SORD NKX3-1 OAZ3 ZHX2 TC2N GATA2 EGFR RPS14 MYO6 UGT2B17 CCDC102A LUM ZCCHC24 SLC27A5 ACSM1 PLA2G7 ACACA GNG7
ITGB5 ELL2 CYP2U1 EML1 NME5 RAB3D ANTXR2 AKR1C2 AMTN ADAMTS3 SLC39A8 SERHL RNF135 RAMP1 RILPL1 YAP1 RNASET2 ATP10A CSGALNACT1 HMGCS2 PI15 LAMA3 IRS1 BICDL2 COL4A5
METRN HGD NFIX LATS2 RFLNA SLC27A1 TM7SF2 ZP3 SLC25A43 CFAP263 GDF15 PNPLA7 PTPN13 DLX2 TUB SP5 MSMB FBXO6 RECK BAIAP2 AFMID KRT19 TPM4 MMP7 SLC26A3
MLPH BMX ALB RWDD2A GGTLC1 ZNF582 KRTCAP3 GUCY1B1 TLCD1 KLK4 LTBR PTGS2 STEAP1 SLC35F2 TTR MBOAT2 AQP3 FGFRL1 EIF2AK4 CHPT1 AKR1C3 KDELR3 GPNMB GLI3 SLC12A2
CRYL1 GUCY1A1 GLUD2 TBX1 RB1 CLU VSTM2L FKBP5 GSR PTGFR ARHGEF37 TMEFF2 GPR160 CRISP2 DNASE2B AMD1 RFPL4A SGMS1 PALMD ABHD1 TRPM4 RAB24 HPN SSTR1 MCRIP2
SERHL2 FBXO25 NLRP7 MRPL41 HOXA13 SNURF NLRP2 PPP3CA UGT2B10 NUDT4 NANS MYBPC1 SNRPN CYB561 UPK3A GMPR ERP27 AK5 PKP1 H2AC7 GNPNAT1 AR GK5 TYRO3 ZG16B
PTPN14 DCXR VAV3 ZC3H12A UGT2B7 FOXA1 TCTN1 RPL29 SLC22A3 ADARB1 PRKAG2 CALD1 ODC1 F5 ACSL1 CA12 GPR157 OSBPL5 SLC23A1 ADAM2 ATP6V0E2 IDH1 IL1R1 WNK4 RNF144B
ACADSB ABHD2 CHRNA2 UGT2B15 CUX2 H2AJ FXYD3 ALOX15B ARHGAP42 LAD1 ARHGEF26 HERC3 CXCL16 TUBA3C ZBTB16 N4BP2L2 FBXL8 AGTR1 TP53INP1 MPZL2 CEBPA BDH1 ABCC4 PHLDB3 HSBP1L1
RHOV SMOX NUDT2 PCYT2 GALNT7 ACY1 TRAM1L1 KIF1C NDN EDA ENTPD5 RPL13 PBLD STARD3NL GCAT IL1R2 FAM241A ARID5B TBC1D9B GLUD1 KIF7 CYRIA REST ANK3 EPN3
GSTA3 ADH1C KIF13A SLCO2A1 PLPP1 BCAS1 APRT OSMR HMG20B PLEKHH1 SEMA3C EDN1 UGDH CCDC83 RGS11 PLPP5 PDCD4 GRHL2 TXNRD2 NAP1L2 WIF1 ETFDH ANG FASN SOCS2
IMPDH1 LRRC8E HOXA11 MESP1 AGTRAP PEX11A FSTL1 RILPL2 ORM2 HEBP2 RFX6 ENPP3 TGIF2 GNMT ERBB2 ARHGAP18 ITPR1 ACSM3 TRIB1 TBX2 ARHGEF5 IL20RA SERP2 HERPUD1 NAAA
ITGA1 IMMP2L KLF15 GSTA2 SLC1A1 RHOU GREB1 RFPL4AL1 KLK5 RFPL2 KCNN2 CIB1 AGR2 EMB H2AC4 ALDH4A1 RPL22L1 LMF1 RPS4X TRPV6 GYS1 SAMD5 F2RL1 CGNL1 PTEN
SYNGR2 GSTT1 KLK1 STEAP2 NQO2 BLVRB PDZD2 HIPK2 CTSH ARHGDIB PIP NUDT10 PPP1R1B CAB39L AKAP7 RAB27B GAL TMEM144 FOXL2 SERPINB6 CLDN8 SLC4A4 ARHGAP28 IL6R USP9Y
NME4 IL1RAPL1 NOTCH2 PRR16 PTGER4 LAMA1 RFPL3 RABEP1 INAVA CFAP69 PLIN3 PLA2G2A GC WWTR1 TTLL12 MYO5C NUDT11 SH3RF1 PSCA NETO1 PPFIBP1 BEND4 MCCC2 UGT2B28 FAM3D
MGP CRACR2B DOCK8 ACSS2 MMP10 CYP4F11 RAP1GAP ANO7 SLC43A1 ORM1 POLD4 DUSP1 OPLAH ARHGAP6 TMCO4 FOLH1B SIAE USP54 SLC2A10 PXDN ANGPTL4 CRYM ALDH1A3 ANKRD22 AKR1C4
SELENOP CAMKK2 PLD6 GSTA5 AHNAK ADCY6 PRLR VIPR1 TBX3 NOSTRIN NRIP1 SEMA4G PWWP3B COMT TNFRSF10B ADH1B SH2D4A MAOA SGSH RGS10 RNF43 MIPEP SQOR STEAP4 BMPR1B
ARRDC4 RANBP3L PACRG STAP2 CDH3 CRAT DLX1 IVD SPDEF MALT1 IGF1 CCT6B EFNB2 TRIM36 CTH RFPL1 ENDOD1 PLA1A CROT SLC12A8 GGTLC2 TNFRSF10C RNLS CDYL2 EPS8L1
ANKRD29 NPDC1 PRR7 PDE9A P2RX5 PACSIN3 MSX2 ABCC1 CLIP4 TBXAS1 SLC30A4 TESMIN HS3ST4 ADH1A GGT3P PMEPA1 AASS ACP3 SLC7A8 ORAI3 IRX4 TNFRSF10A REEP6 EHF TACSTD2
PEBP4 PDZK1IP1 GGT2P GSTA1 VSIG10L BICD1 AMACR ODAD2 BLVRA RNF125 ADAP2 STEAP1B ACSL3 P3H2 SFT2D1 CNGA1 LPAR3 CREB3L4 LRRK1 AKAP12 APCDD1 EGF FAH EPHA1 OPHN1
CRISP3 PCSK6 SLC26A4 TMED6 SH3D19 CYP1B1 PLEKHN1 PSTPIP2 TMBIM1 SV2C STYK1 CYP39A1 KLF9 SLC40A1 RGS2 SLC6A11 CHCHD10 ASAP3 ANKH THRB NEDD9 IGF1R ST6GALNAC1 RHOD FKBP11
TPD52L1 ITM2B TTC38 SHLD2 IQGAP2 GAMT SLC6A8 CYP4F2 TMPRSS2 F2R AKR1C1 EPDR1 PDLIM5 SFXN2 MME SLC22A5 MGST2 H2AC8 GGT1 IL4R PLA2G4F PXMP4 PGC CITED4 DNAH8
MMAA COLEC12 CWH43 CABCOCO1 TMC6 GRTP1 CD109 POU5F1 SPON2 NME3 DDIT4L CGREF1 TMEM192 TRPS1 SERINC5 GHR HOXB13 BANK1 LPAR6 SAMD4A NUDT8 CYP4F12 ADRB1 PPM1K SPINK1
SLC25A27 SLC25A37 KBTBD11 DHRS7 TMEM64 HOMER2 ITGB4 CYBRD1 EFNA4 NIPAL2 PTPRS

Gene set: PMC9414743-NIHMS1797327-supplement-2.xlsx-DEGs-Cluster1 VS Cluster3 UP
Study: PMC9414743
